Organism: Aspergillus nidulans FGSC A4
Source: Gene Ontology annotations
Aspect: cellular component
Evidence codes: IBA biological aspect of ancestor; IEA electronic annotation

Genes annotated directly (2):
- ANIA_00747: part of, IBA; IEA
- ANIA_01104 (mitochondrial-processing protease subunit alpha): part of, IBA; IEA

GO term: mitochondrial processing peptidase complex
A protein complex consisting of a regulatory subunit (alpha-MPP) and a catalytic subunit (beta-MPP) that catalyzes the release of N-terminal targeting peptides from precursor proteins imported into the mitochondrion.
Identifier: GO:0017087
Parent terms: is a mitochondrial protein-containing complex; is a endopeptidase complex; part of mitochondrial matrix
